GO term: gonadal mesoderm development
Species: Drosophila melanogaster
Database: Gene Ontology annotations
Description: The process whose specific outcome is the progression of the gonadal mesoderm over time, from its formation to the mature structure. The gonadal mesoderm is the middle layer of the three primary germ layers of the embryo which will go on to form the gonads of the organism.
Identifier: GO:0007506
Parent terms: is a developmental process involved in reproduction; is a mesoderm development; is a mesenchyme development; part of gonad development
Aspect: biological process
Evidence codes: IMP mutant phenotype

Genes annotated directly (8):
- abd-A (abdominal A): involved in, IMP PMID:9435287
- Abd-B (Abdominal B): involved in, IMP PMID:15454263; IMP PMID:9435287
- foi (fear-of-intimacy): involved in, IMP PMID:12702650; IMP PMID:12900457; IMP PMID:9435287
- ftz (fushi tarazu): involved in, IMP PMID:9435287
- hh (hedgehog): involved in, IMP PMID:9435287
- htl (heartless): involved in, IMP PMID:9435287
- shg (shotgun): involved in, IMP PMID:12900457
- tin (tinman): involved in, IMP PMID:9435287
